microRNA set: lipoxin B4 biosynthetic process (GO:2001306)
Species: Homo sapiens
Database: miEAA, GO Annotations indirect mature

microRNAs (2):
hsa-miR-185-5p, hsa-miR-195-5p
